Organism: Homo sapiens
Source: miEAA, miRTarBase mature

microRNAs (1):
- hsa-let-7b-5p

microRNA set: MFSD3
